Organism: Mus musculus
Source: miEAA, GO Annotations indirect mature

microRNAs (58):
mmu-miR-1192 mmu-miR-122-5p mmu-miR-124-3p mmu-miR-124-5p mmu-miR-129-1-3p mmu-miR-129-2-3p mmu-miR-134-5p mmu-miR-138-5p mmu-miR-145b mmu-miR-146a-5p mmu-miR-149-5p mmu-miR-15a-5p mmu-miR-16-5p mmu-miR-17-5p mmu-miR-181a-5p mmu-miR-1896 mmu-miR-190a-5p mmu-miR-199a-5p mmu-miR-19b-3p mmu-miR-200b-3p mmu-miR-200c-3p mmu-miR-21a-5p mmu-miR-24-3p mmu-miR-26a-5p mmu-miR-297a-5p
mmu-miR-29b-3p mmu-miR-3064-5p mmu-miR-3065-5p mmu-miR-3074-1-3p mmu-miR-3085-3p mmu-miR-31-5p mmu-miR-324-3p mmu-miR-33-5p mmu-miR-340-5p mmu-miR-344d-3p mmu-miR-344e-3p mmu-miR-410-3p mmu-miR-425-5p mmu-miR-466d-5p mmu-miR-466f-3p mmu-miR-466i-5p mmu-miR-466k mmu-miR-466l-5p mmu-miR-466n-3p mmu-miR-467f mmu-miR-471-3p mmu-miR-488-3p mmu-miR-495-3p mmu-miR-5101 mmu-miR-541-5p
mmu-miR-669a-3-3p mmu-miR-669a-3p mmu-miR-669m-3p mmu-miR-669o-3p mmu-miR-709 mmu-miR-758-3p mmu-miR-877-3p mmu-miR-9-5p

microRNA set: positive regulation of cell-cell adhesion (GO:0022409)
